Refractive Errors
Homo sapiens, Enrichr library PhenGenI Association 2021

Set type: genes mapped to variants associated with a trait
Resource: https://www.ncbi.nlm.nih.gov/gap/phegeni

Genes (32):
- ALKAL2 (ALK and LTK ligand 2)
- AREG (amphiregulin)
- ARID2 (AT-rich interaction domain 2)
- BICC1 (BicC family RNA binding protein 1)
- BLOC1S1-RDH5 (BLOC1S1-RDH5 readthrough)
- BTC (betacellulin)
- C4BPAP2 (C4BPA pseudogene 2)
- CALM2P1 (calmodulin 2 pseudogene 1)
- CASC15 (cancer susceptibility 15)
- CASC17 (cancer susceptibility 17)
- CD55 (CD55 molecule (Cromer blood group))
- DIS3L (DIS3 like exosome 3'-5' exoribonuclease)
- FBN1 (fibrillin 1)
- GABRR1 (gamma-aminobutyric acid type A receptor subunit rho1)
- GJD2 (gap junction protein delta 2)
- KCNQ5 (potassium voltage-gated channel subfamily Q member 5)
- LAMA2 (laminin subunit alpha 2)
- MIR1233-2 (microRNA 1233-2)
- PDE10A (phosphodiesterase 10A)
- PPM1A (protein phosphatase, Mg2+/Mn2+ dependent 1A)
- PRSS56 (serine protease 56)
- RASGRF1 (Ras protein specific guanine nucleotide releasing factor 1)
- RBM8B (RNA binding motif protein 8B (pseudogene))
- RDH5 (retinol dehydrogenase 5)
- RHOT1 (ras homolog family member T1)
- RNA5SP267 (RNA, 5S ribosomal pseudogene 267)
- SHISA6 (shisa family member 6)
- SLC14A2 (solute carrier family 14 member 2)
- TJP2 (tight junction protein 2)
- TOX (thymocyte selection associated high mobility group box)
- WDR45BP1 (WD repeat domain 45B pseudogene 1)
- ZMAT4 (zinc finger matrin-type 4)
